Organism: Homo sapiens
Source: Harmonizome dataset GlyGen Glycosylated Proteins
Set type: glycan
Association: protein-ligand (chemical) associations curated from protein association studies
Measurement: association by literature curation

Genes (7):
AZGP1 BGN COL12A1 COL6A2 FN1 LAMP1 SCGB2A2

Set: G40664HB
Link: https://glygen.org/glycan/G40664HB
